microRNA set: Chemical carcinogenesis - DNA adducts
Species: Mus musculus
Database: miEAA, KEGG mature

microRNAs (49):
mmu-miR-101a-3p, mmu-miR-105, mmu-miR-1187, mmu-miR-1198-5p, mmu-miR-124-3p, mmu-miR-136-5p, mmu-miR-1894-5p, mmu-miR-1971, mmu-miR-1981-5p, mmu-miR-26a-5p, mmu-miR-26b-5p, mmu-miR-291a-3p, mmu-miR-294-3p, mmu-miR-295-3p, mmu-miR-297b-3p, mmu-miR-302a-3p, mmu-miR-302b-3p, mmu-miR-302d-3p, mmu-miR-3082-5p, mmu-miR-3097-3p, mmu-miR-3105-3p, mmu-miR-320-3p, mmu-miR-329-3p, mmu-miR-344d-3p, mmu-miR-344e-3p,
mmu-miR-3473d, mmu-miR-34b-5p, mmu-miR-362-3p, mmu-miR-410-3p, mmu-miR-466a-3p, mmu-miR-466a-5p, mmu-miR-466d-3p, mmu-miR-466e-3p, mmu-miR-466e-5p, mmu-miR-466f-3p, mmu-miR-466i-3p, mmu-miR-466l-3p, mmu-miR-466n-3p, mmu-miR-466p-5p, mmu-miR-467f, mmu-miR-467g, mmu-miR-509-5p, mmu-miR-511-3p, mmu-miR-669f-3p, mmu-miR-669m-3p, mmu-miR-674-5p, mmu-miR-717, mmu-miR-883a-5p, mmu-miR-96-5p
